Gene list: PMC10328386-DataSheet 1.pdf-0-ACVR2B ACVR2B
Species: Homo sapiens
Database: Enrichr library Rummagene kinases
Study: PMC10328386
Set type: gene sets mined from supplementary tables of open-access papers
Resource: https://rummagene.com/

Genes (39):
- CDK4 (cyclin dependent kinase 4)
- AURKB (aurora kinase B)
- IL6ST (interleukin 6 cytokine family signal transducer)
- FLI1 (Fli-1 proto-oncogene, ETS transcription factor)
- CNKSR1 (connector enhancer of kinase suppressor of Ras 1)
- IDH2 (isocitrate dehydrogenase (NADP(+)) 2)
- FGFBP1 (fibroblast growth factor binding protein 1)
- ALKBH6 (alkB homolog 6, nucleotide demethylase)
- H3C13 (H3 clustered histone 13)
- H1-2 (H1.2 linker histone, cluster member)
- H3C15 (H3 clustered histone 15)
- CCND1 (cyclin D1)
- CTCF (CCCTC-binding factor)
- KRAS (KRas proto-oncogene, GTPase)
- GLI1 (GLI family zinc finger 1)
- ARID5B (AT-rich interaction domain 5B)
- FANCI (FA complementation group I)
- EPCAM (epithelial cell adhesion molecule)
- APLNR (apelin receptor)
- ABRAXAS1 (abraxas 1, BRCA1 A complex subunit)
- HGF (hepatocyte growth factor)
- CALR (calreticulin)
- CEBPA (CCAAT enhancer binding protein alpha)
- ITPKB (inositol-trisphosphate 3-kinase B)
- H3C14 (H3 clustered histone 14)
- CTLA4 (cytotoxic T-lymphocyte associated protein 4)
- INSRR (insulin receptor related receptor)
- EGFR (epidermal growth factor receptor)
- BCOR (BCL6 corepressor)
- BRCA1 (BRCA1 DNA repair associated)
- CD276 (CD276 molecule)
- FOXQ1 (forkhead box Q1)
- DCUN1D1 (defective in cullin neddylation 1 domain containing 1)
- GREM1 (gremlin 1, DAN family BMP antagonist)
- DNER (delta/notch like EGF repeat containing)
- BARD1 (BRCA1 associated RING domain 1)
- ESR1 (estrogen receptor 1)
- ERBB3 (erb-b2 receptor tyrosine kinase 3)
- KEAP1 (kelch like ECH associated protein 1)
